microtubule site clamp
Aspergillus nidulans FGSC A4, Gene Ontology annotations

The binding activity of a molecule that attaches the spindle microtubules to the kinetochore.

Identifier: GO:1990644
Parent terms: is a protein-macromolecule adaptor activity
Aspect: molecular function
Evidence codes: IBA biological aspect of ancestor

Genes annotated directly (1):
- ANIA_07048 (putative chromosome segregation protein (Pcs1)): enables, IBA
